Structure: cleidocephalicus muscle
Species: Mus musculus
Database: Alliance of Genome Resources curated wild-type expression
Identifier: EMAPA:37687
Parent terms: is a skeletal muscle
Aspect: anatomical structure

Genes expressed here (2):
- Mki67 (antigen identified by monoclonal antibody Ki 67): (TS28, immunohistochemistry) PMID:36347940; (TS27, immunohistochemistry) PMID:36347940
- Dmd (dystrophin, muscular dystrophy): (TS27, immunohistochemistry) PMID:36347940; (TS28, immunohistochemistry) PMID:36347940
